Gene set: PMC8068315-NIHMS1689264-supplement-3.xlsx-1 NoDrug Up-Gene
Species: Homo sapiens
Database: Enrichr library Rummagene signatures
Study: PMC8068315
Set type: gene sets mined from supplementary tables of open-access papers
Resource: https://rummagene.com/

Labelled up (48):
- PTPN9 (protein tyrosine phosphatase non-receptor type 9)
- ACP1 (acid phosphatase 1)
- PPP5C (protein phosphatase 5 catalytic subunit)
- PIK3C2B (phosphatidylinositol-4-phosphate 3-kinase catalytic subunit type 2 beta)
- HCK (HCK proto-oncogene, Src family tyrosine kinase)
- PPP6R3 (protein phosphatase 6 regulatory subunit 3)
- SMG1 (SMG1 nonsense mediated mRNA decay associated PI3K related kinase)
- ERBB2 (erb-b2 receptor tyrosine kinase 2)
- EPHB1 (EPH receptor B1)
- CDK2 (cyclin dependent kinase 2)
- PPP1R17 (protein phosphatase 1 regulatory subunit 17)
- NRBP2 (nuclear receptor binding protein 2)
- CERK (ceramide kinase)
- LTK (leukocyte receptor tyrosine kinase)
- NUAK2 (NUAK family kinase 2)
- RIOK2 (RIO kinase 2)
- PPP2R1A (protein phosphatase 2 scaffold subunit Aalpha)
- BCR (BCR activator of RhoGEF and GTPase)
- PTPRZ1 (protein tyrosine phosphatase receptor type Z1)
- BUB1B (BUB1 mitotic checkpoint serine/threonine kinase B)
- HIPK2 (homeodomain interacting protein kinase 2)
- NME6 (NME/NM23 nucleoside diphosphate kinase 6)
- NEK2 (NIMA related kinase 2)
- PTK6 (protein tyrosine kinase 6)
- ERBB3 (erb-b2 receptor tyrosine kinase 3)
- MYO3B (myosin IIIB)
- INPP5F (inositol polyphosphate-5-phosphatase F)
- MAP3K13 (mitogen-activated protein kinase kinase kinase 13)
- PLK1 (polo like kinase 1)
- TRRAP (transformation/transcription domain associated protein)
- PPM1D (protein phosphatase, Mg2+/Mn2+ dependent 1D)
- PPP1R36 (protein phosphatase 1 regulatory subunit 36)
- COQ8A (coenzyme Q8A)
- MAP3K4 (mitogen-activated protein kinase kinase kinase 4)
- EPHA7 (EPH receptor A7)
- PPP1R21 (protein phosphatase 1 regulatory subunit 21)
- PTK7 (protein tyrosine kinase 7 (inactive))
- WHR1 (winged helix repair factor 1)
- PLPPR2 (phospholipid phosphatase related 2)
- BRAF (B-Raf proto-oncogene, serine/threonine kinase)
- NEK8 (NIMA related kinase 8)
- CTDSPL2 (CTD small phosphatase like 2)
- PTPMT1 (protein tyrosine phosphatase mitochondrial 1)
- CTDNEP1 (CTD nuclear envelope phosphatase 1)
- SSU72 (SSU72 homolog, RNA polymerase II CTD phosphatase)
- PPP1R7 (protein phosphatase 1 regulatory subunit 7)
- FLT3 (fms related receptor tyrosine kinase 3)
- PTPN20 (protein tyrosine phosphatase non-receptor type 20)
